GO term: vacuolar acidification
Species: Nakaseomyces glabratus CBS 138
Database: Gene Ontology annotations
Description: Any process that reduces the pH of the vacuole, corresponding to an increase in hydrogen ion concentration.
Identifier: GO:0007035
Parent terms: is a intracellular pH reduction
Aspect: biological process
Evidence codes: IMP mutant phenotype

Genes annotated directly (1):
- VPH2 (Vph2p): acts upstream of or within, IMP PMID:30673768
